microRNA set: Akirin2
Species: Mus musculus
Database: miEAA, miRTarBase mature

microRNAs (6):
- mmu-miR-5098
- mmu-miR-466c-3p
- mmu-miR-466b-3p
- mmu-miR-466p-3p
- mmu-miR-582-5p
- mmu-miR-139-5p
